Organism: Candida albicans SC5314
Source: Gene Ontology annotations
Aspect: biological process
Evidence codes: IEA electronic annotation; IMP mutant phenotype

Genes annotated directly (2):
- GSP1 (Ran GTPase): acts upstream of or within, IMP PMID:10854789
- MEC1 (protein kinase): acts upstream of or within, IMP PMID:21511048

Genes annotated directly: acts upstream of or within, IEA (4):
- SMC1 (cohesin subunit)
- SMC2 (condensin subunit)
- SMC3 (cohesin subunit)
- SMC4 (condensin subunit)

Further genes annotated to more specific terms (122):
CAALFM_C105380CA CAC2 NUF2 HHT1 DCC1 CAALFM_C111250WA ARP8 HTA1 EST1 BUB1 KAR3 INO80 CAALFM_CR10180WA CAALFM_C205220CA RAD59 ESP1 TERT GLE2 CAALFM_CR02680WA RAD52 NUP84 CHL4 NAT5 CDC28 PDS5
CAALFM_C112660WA SGO1 RAD32 NUP159 MRE11 RFA1 MZT1 HHO1 PPH21 RAD14 CAALFM_C405180CA CAALFM_C407220CA VIP1 ASE1 HIR1 CDC5 CAALFM_C306440WA CAALFM_C205900WA HHT2 MCM2 ECO1 CDC27 RTS1 PIF1 STU2
TBF1 SCM3 MAD2 CAALFM_CR00060CA STN1 IPL1 CDC14 YKU80 SNF2 MTW1 CAALFM_C402820WA DLH1 TEL1 ORC4 STH1 KIP3 RAD51 CAALFM_C406150CA PMS1 CAALFM_C304740CA TOP2 CSM1 SMT3 KIP1 CAALFM_C201240CA
CAALFM_C105660CA CAALFM_C104490WA TOP1 CSE4 SPC98 POL2 CAALFM_C602640CA DDC1 TPD3 RAP1 IRR1 CAALFM_C405340WA CMD1 YCG1 CAALFM_C107360WA SPC97 DAM1 MSH2 CAS1 CAALFM_C110630CA CDC13 MCD1 REC8 CAALFM_C604120CA CDC23
EST3 TEN1 TUB4 HTA3 CAALFM_C111910WA CAALFM_CR02770CA BRN1 EIP1 YCS4 CR_05370W_A CAALFM_C101180CA MEC3 CLB2 NSL1 HHT21 MSH3 CAALFM_CR06920WA MSH6 RAD50 CAALFM_C406450WA PSO2 GCF1

GO term: chromosome organization
A process that is carried out at the cellular level that results in the assembly, arrangement of constituent parts, or disassembly of chromosomes, structures composed of a very long molecule of DNA and associated proteins that carries hereditary information. This term covers covalent modifications at the molecular level as well as spatial relationships among the major components of a chromosome.
Identifier: GO:0051276
Synonyms: chromosome organisation; DNA condensation
Parent terms: is a organelle organization
Child terms with annotated genes: nucleotide-excision repair, DNA damage recognition (1); sister chromatid segregation (51); transcription-dependent tethering of RNA polymerase II gene DNA at nuclear periphery (8); sister chromatid cohesion (19); chromosome condensation (8); telomere organization (26); maintenance of DNA repeat elements (5); kinetochore organization (18); chromosome organization involved in meiotic cell cycle (15); synaptonemal complex organization (1); DNA conformation change (2); mitochondrial chromosome packaging (1)
